Organism: Schizosaccharomyces pombe
Source: Gene Ontology annotations
Aspect: biological process
Evidence codes: IMP mutant phenotype

Genes annotated directly (4):
- msy1 (MS ion channel protein 1): involved in, IMP PMID:40629316
- tcb2 (tricalbin, C2 domain protein (phospholipid binding) ER-plasma membrane tethering protein Tcb2): involved in, IMP PMID:40629316
- tcb1 (tricalbin, C2 domain protein (phospholipid binding) ER-plasma membrane tethering protein Tcb1): involved in, IMP PMID:40629316
- msy2 (MS ion channel protein 2): involved in, IMP PMID:40629316

GO term: plasma membrane expansion
A cellular process which results in an increase in the size (surface area) of the plasma membrane during cell growth or osmotic stress. This can occur by lipid transfer, membrane trafficking, or eisosome disassembly.
Identifier: GO:7770017
Parent terms: is a plasma membrane organization
